Organism: Schizosaccharomyces pombe
Source: PomBase single-locus phenotype annotations

Genes whose perturbation gives this phenotype (1):
- ppr2 (PPR repeat-containing protein Ppr2): ppr2delta (deletion, cell growth assay) PMID:35657410

Phenotype: sensitive to ferric iron
A phenotype observed in the vegetative growth phase of the life cycle in which cells show increased sensitivity to ferric iron ions. Cells stop growing (and may die) at a concentration of iron ions that allows wild type cells to grow.
Identifier: FYPO:0008396
Parent terms: is a sensitive to iron
